Organism: Homo sapiens
Source: Harmonizome dataset GO Biological Process Annotations 2023
Set type: biological process
Association: gene-biological process associations from curated gene annotations
Measurement: association by literature curation

Genes (7):
RNF135, TRIM6, TRIM32, UBE2S, PRKN, UBE2K, UBE2C

Gene list: free ubiquitin chain polymerization
The process of creating free ubiquitin chains, compounds composed of a large number of ubiquitin monomers. These chains are not conjugated to a protein. (Gene Ontology, GO_0010994)
Link: http://amigo.geneontology.org/amigo/term/GO_0010994
